Organism: Canis lupus familiaris
Source: Gene Ontology annotations
Aspect: molecular function
Evidence codes: IBA biological aspect of ancestor; IEA electronic annotation; ISS sequence or structural similarity

Genes annotated directly (2):
- VWF (von Willebrand factor): enables, IEA; ISS
- CRADD (CASP2 and RIPK1 domain containing adaptor with death domain): enables, IEA; IBA

Genes annotated directly: enables, IEA (58):
PINK1, BCL2, SELL, FN1, RYR1, TIMP3, FAP, CSTB, CDK5R1, CFLAR, THBS1, SERPINE1, ECM1, COMP, SERPINA5, FADD, TNF, TTN, SERPINB6, GSK3B, CSTA, PRNP, PSAP, LOC102154527, POLG,
FCER2, FURIN, MIF, BCL10, A0A8I3MSE1, TWNK, TIMP2, COL1A1, ITGA3, MALT1, TIMP1, TNFRSF8, TYSND1, SRI, SERPINC1, INS, ITGAV, ADAMTSL4, SERPINB13, FLOT1, PYCARD, SERPINF2, F2RL1, ADAMTS4, TIMP4,
TRIP4, LONP2, COL3A1, CCBE1, CHL1, SLC2A13, KIT, F2RL3

Genes annotated directly: enables, IBA; IEA (4):
- A2M (alpha-2-macroglobulin)
- FLOT2 (flotillin 2)
- NFRKB (nuclear factor related to kappaB binding protein)
- PZP2 (PZP alpha-2-macroglobulin like 2)

Further genes annotated to more specific terms (19):
AMFR, BAG6, BFAR, CASP4, CHMP3, CLTC, CTSG, HSF4, MARCHF6, NHERF4, PRKN, PTEN, RAD23A, RIOK3, SART3, SELENOS, SPATA2, TIFAB, VCP

GO term: protease binding
Binding to a protease or a peptidase.
Identifier: GO:0002020
Parent terms: is a enzyme binding
Child terms with annotated genes: caspase binding (6); ubiquitin-specific protease binding (14)
